Organism: Homo sapiens
Source: Rat Genome Database disease ontology annotations
Evidence codes: IAGP association of genotype and phenotype

Genes annotated directly (1):
- CYLD (CYLD lysine 63 deubiquitinase): IAGP from OMIM; IAGP from ClinVar PMID:10835629; IAGP from ClinVar PMID:19462465; 1 more

Disease: Frontotemporal Dementia and/or Amyotrophic Lateral Sclerosis-8
Identifier: DOID:9007226
Synonyms: FTDALS8
Parent terms: is a Frontotemporal Dementia and/or Amyotrophic Lateral Sclerosis
